# mitochondrial endopeptidase Clp complex

Organism: Rattus norvegicus
Source: Gene Ontology annotations
Aspect: cellular component
Evidence codes: ISO sequence orthology

A Clp endopeptidase complex located in the mitochondrion.

Genes annotated directly (1):
- Clpx (caseinolytic mitochondrial matrix peptidase chaperone subunit X): part of, ISO

Identifier: GO:0009841
Parent terms: is a endopeptidase Clp complex; is a mitochondrial protein-containing complex; part of mitochondrial matrix
